Transcription factor: ANHX (anomalous homeobox)
Species: Homo sapiens
Database: ChEA3 tissue library, colon
Content: genes co-expressed with the factor in samples of this tissue

Co-expressed genes (300):
ARHGAP42P1, OR4M1, TSPY17P, AC062022.1, MTND2P17, SLC9B1P1, CTD-2593A12.3, REXO1L3P, HMGN1P11, RP11-270L13.1, RP5-998G20.1, ABCD1P2, TAAR4P, SPATA31E2P, ADAM30, ST6GALNAC2P1, CCNYL3, RP11-107P7.6, RP11-104C4.2, CH17-118O6.4, AC007568.1, CT476828.21, CT476828.5, MAPKAPK5P1, BPY2,
BPY2B, BPY2C, RP11-372K20.1, RAC1P6, CTD-2593A12.2, GRAMD4P5, ISCA1P6, RP11-719N22.1, TRBV25OR9-2, MTATP6P9, RP11-192H23.4, OR5K4, REXO1L1P, RP11-529A4.12, REXO1L2P, OR4X2, RP11-432M8.2, FAM90A12, ROCK1P1, PGM5P2, SPATA31E3P, SIGLEC21P, SOD2P1, OR9I1, XIRP2,
OR2AP1, FAM90A24, NIPA2P5, USP17L11, RP11-536C10.21, OR7E41P, RP3-450M14.1, RP11-1217F2.21, PACRGL, MTND1P35, RP11-814E24.1, HLA-V, MTND6P16, RP11-184C23.4, SIX6, SLC38A9, BTBD19, BBS5, GU182351.10, OR5D17P, EBPL, MROH7, RP11-42L13.3, DUTP5, TBC1D8B,
ZNF567, RP11-321E2.8, ZNF556, RP11-497J7.4, SFI1, KIF2B, AC073065.3, RP11-456A14.1, BORCS8, CT47A12, IGHVII-30-43, DUX4L16, AC010731.4, ZNF585B, DACT3, CRH, MGC2752, PABIR3, ELOA3P, RP11-804M7.1, AP001425.14, OR52P2P, RP11-8L8.1, MORF4L1P5, GEMIN6,
RP11-12A20.6, RASEF, RPSAP50, C15orf40, TRIM16L, RP11-536C10.3, USP17L23, ZNF66, TARM1, RP11-358N4.3, DUX4L25, ZNF70, MTCO3P39, FAM47C, AMY1C, TULP3P1, CIAO2AP1, BOLL, PPP1R26P3, RP1-272E8.2, RP11-93I21.2, ZNF90, RP11-321E2.9, ZNF283, GRAMD4P3,
HM190170.1, AC079753.4, VN1R40P, MTFMT, LDHBP1, RP11-126O22.8, ASTN2, RP11-208P4.1, AK3P2, FAM90A13, OR1S1, DUSP8P1, SLC60A2, ZBTB25, RP11-566K19.12, RP11-536C10.11, BLOC1S6, RP11-153I24.5, RP11-351I21.7, ZNF347, REXO1L6P, RP11-10O17.1, GATD1, AL136097.1, DNAJC5B,
NDUFV3, DUX4L21, RP4-725G10.4, RP11-361M10.4, S1PR3, LRRC57, RP1-107N3.1, LRTOMT, RP11-126O22.4, CA5A, CFAP53P1, CDHR4, MYT1L, OR9G1, AL354828.2, MTCYBP15, ADAMTSL3, ZDHHC24, FAM166AP6, LTBR, KPNA5, TAF8, XPNPEP3, RP11-432M8.5, DIRAS2,
HTR1A, CTD-2335L22.6, TMEM182, TSPY6P, MTND4P4, HHLA1, AC016727.3, TRIM51G, METTL2B, OR6C69P, FTLP16, PNPT1, ZNF665, GABPB2, RP3-407E4.4, RP11-44M6.3, CFAP54, RP4-701O16.5, PCDH11Y, RP11-351I24.3, OR10A3, E2F3P2, RP11-813B8.1, FSIP2, MTCO3P44,
AC152010.1, SAGE2P, PSKH2, CT476828.20, UBQLN1P1, SLC25A1P2, RIMS2, RP11-124D2.7, RNASE9, RP11-272M24.2, YIPF4, IFT20, ZSCAN22, KCNJ6, MAP1LC3C, IGHVII-44-3, RP11-413N13.1, OR4C1P, FBXL18, DUX4L19, RP11-432M8.12, TTC39CP1, ZNF724, LIN28AP1, RP11-249L12.1,
OR1D5, IHO1, METTL21A, RILPL2, PIPSL, FUT8, SCP2D1, BOD1P2, NSRP1, CTC-394G3.2, ELOCP33, LRMDA, SEPTIN7P2, RP11-756P10.7, BOD1L2, ZBTB8A, KIAA0586, OR4A7P, KRTAP10-7, RP11-165D20.1, NOBOX, CTD-2521M24.4, C17orf75, AC073464.6, KIAA1328,
ZNF734P, ZNF506, ARHGAP42P4, AC069542.1, GAGE12H, DEFB110, MAGEC1, ADCY9, RP11-221H10.1, MAB21L3, PEAK1, FRMPD1, PGGT1BP2, RP11-485B17.12, PRR21, GRAMD4P6, KCNE4, KLK2, IRGQ, RP11-321E2.11, SPINK9, RPL12P3, DPY19L2P2, ZNF766, ZNF490,
CCDC90B, MTND3P7, MAPKAPK5, MTND5P41, CCNB1IP1P2, RP11-331G2.6, PKNOX2, TBXA2R, ZPR1, CMB9-22P13.1, SPRR2A, FAM166AP1, USP33, FAM231A, RP11-47I22.4, NKAP, CNKSR3, HSCB, OR7A1P, SFT2D2, RP11-536C10.14, CNN2P7, GTF2IRD2, SENP7, MTND2P12
